# C-5 sterol desaturase activity

Organism: Macaca mulatta
Source: Gene Ontology annotations
Aspect: molecular function
Evidence codes: IBA biological aspect of ancestor

Catalysis of the reaction: 5,7,24(28)-ergostatrienol + O2 + NADPH = 5,7,22,24(28)-ergostatetraenol + 2 H2O + NADP+.

Genes annotated directly (1):
- SC5D (sterol-C5-desaturase): enables, IBA

Identifier: GO:0000248
Synonyms: sterol-C5-desaturase activity
Parent terms: is a sterol desaturase activity
